# FLAD1

Organism: Homo sapiens
Source: miEAA, NPInter mature

microRNAs (37):
hsa-miR-184, hsa-miR-147b-3p, hsa-miR-485-3p, hsa-miR-4676-3p, hsa-miR-378b, hsa-miR-378f, hsa-miR-378d, hsa-miR-299-3p, hsa-miR-422a, hsa-miR-378i, hsa-miR-668-3p, hsa-miR-491-3p, hsa-miR-449c-3p, hsa-miR-378c, hsa-miR-25-3p, hsa-miR-199b-5p, hsa-miR-92a-1-5p, hsa-miR-154-3p, hsa-miR-363-5p, hsa-miR-486-3p, hsa-miR-877-3p, hsa-miR-452-3p, hsa-miR-199a-5p, hsa-miR-155-3p, hsa-miR-367-3p,
hsa-miR-892c-3p, hsa-miR-616-3p, hsa-miR-3129-5p, hsa-miR-128-3p, hsa-miR-378e, hsa-miR-378a-5p, hsa-miR-6884-5p, hsa-miR-92b-3p, hsa-miR-145-3p, hsa-miR-378h, hsa-miR-564, hsa-miR-5195-3p
